HDMs Demethylate Histones R-HSA-3214842
Homo sapiens, Enrichr library Reactome 2022

Set type: genes taking part in a curated pathway
Resource: https://reactome.org/download-data

Genes (26):
- KDM3A (lysine demethylase 3A)
- KDM4A (lysine demethylase 4A)
- KDM2B (lysine demethylase 2B)
- KDM5D (lysine demethylase 5D)
- H3C13 (H3 clustered histone 13)
- KDM4D (lysine demethylase 4D)
- KDM4C (lysine demethylase 4C)
- KDM2A (lysine demethylase 2A)
- UTY (ubiquitously transcribed tetratricopeptide repeat containing, Y-linked)
- KDM1A (lysine demethylase 1A)
- RIOX2 (ribosomal oxygenase 2)
- ARID5B (AT-rich interaction domain 5B)
- KDM5C (lysine demethylase 5C)
- KDM4B (lysine demethylase 4B)
- KDM3B (lysine demethylase 3B)
- PHF2 (PHD finger protein 2)
- KDM5B (lysine demethylase 5B)
- KDM5A (lysine demethylase 5A)
- KDM6B (lysine demethylase 6B)
- H4C15 (H4 clustered histone 15)
- KDM1B (lysine demethylase 1B)
- KDM6A (lysine demethylase 6A)
- KDM7A (lysine demethylase 7A)
- H3C7 (H3 clustered histone 7)
- PHF8 (PHD finger protein 8)
- JMJD6 (jumonji domain containing 6, arginine demethylase and lysine hydroxylase)
